M1 macrophage, Heart
Mus musculus, CellMarker 2.0

Cell Ontology: CL:0000863
Papers: Aging induces cardiac mesenchymal stromal cell senescence and promotes endothelial cell fate of the CD90 + subset. Aging cell 2019 (PMID 31353772) | Single-Cell RNA Sequencing to Dissect the Immunological Network of Autoimmune Myocarditis. Circulation 2020 (PMID 32431172) | Single-Cell RNA Sequencing Identifies Intra-Graft Population Heterogeneity in Acute Heart Allograft Rejection in Mouse. Frontiers in immunology 2022 (PMID 35222420)
Tissue: Heart
Condition: normal

Marker genes (7):
- Cxcl10 (C-X-C motif chemokine ligand 10): experiment (PMID 35222420)
- Tnf (tumor necrosis factor): experiment (PMID 32431172, 35222420)
- Cd68 (CD68 antigen): review (PMID 31353772)
- II12b: experiment (PMID 32431172)
- Itgam (integrin alpha M): review (PMID 31353772)
- Nos2 (nitric oxide synthase 2, inducible): experiment (PMID 32431172)
- Cd80 (CD80 antigen): review (PMID 31353772)
